Cornelia de Lange syndrome 6
Rattus norvegicus, Rat Genome Database disease ontology annotations

A Cornelia de Lange syndrome characterized by malformations affecting multiple systems that has material basis in heterozygous mutation in the BRD4 gene on chromosome 19p13.

Identifier: DOID:0060970
Synonyms: CDLS6
Parent terms: is a autosomal dominant disease; is a Cornelia de Lange syndrome
Evidence codes: ISO sequence orthology

Genes annotated directly (2):
- Aff4 (ALF transcription elongation factor 4): ISO from ClinVar PMID:25741868
- Brd4 (bromodomain containing 4): ISO from OMIM; ISO from ClinVar PMID:25741868
